vesicle docking (GO:0048278)
Mus musculus, miEAA, GO Annotations indirect mature

microRNAs (35):
mmu-miR-34a-5p, mmu-miR-29c-3p, mmu-miR-1193-3p, mmu-miR-692, mmu-miR-17-5p, mmu-miR-19b-3p, mmu-miR-297a-5p, mmu-let-7b-5p, mmu-miR-873a-5p, mmu-miR-124-3p, mmu-miR-1843a-5p, mmu-miR-329-3p, mmu-miR-5099, mmu-miR-139-5p, mmu-miR-541-5p, mmu-miR-3082-5p, mmu-miR-5135, mmu-miR-7b-5p, mmu-miR-709, mmu-miR-466i-3p, mmu-miR-362-3p, mmu-miR-3067-5p, mmu-miR-190a-5p, mmu-miR-29b-3p, mmu-miR-34b-5p,
mmu-miR-760-5p, mmu-miR-301b-3p, mmu-miR-29a-3p, mmu-miR-324-3p, mmu-miR-24-3p, mmu-miR-136-5p, mmu-miR-129-5p, mmu-miR-1967, mmu-miR-434-3p, mmu-miR-665-3p
